myosin VI binding
Rattus norvegicus, Gene Ontology annotations

Binding to a class VI myosin. The myosin VI heavy chain has a single IQ motif in the neck and a tail region with a coiled coil domain followed by a unique globular domain, a unique insertion that enables myosin VI to move towards the pointed or minus end of actin filaments.

Identifier: GO:0070853
Parent terms: is a myosin binding
Child terms with annotated genes: myosin VI light chain binding (1)
Aspect: molecular function
Evidence codes: IEA electronic annotation; ISO sequence orthology

Genes annotated directly (2):
- Tom1 (target of myb1 membrane trafficking protein): enables, ISO
- Lmtk2 (lemur tyrosine kinase 2): enables, IEA; ISO

Further genes annotated to more specific terms (1):
- Iqgap3 (IQ motif containing GTPase activating protein 3)
